# Hydatidiform Mole, Recurrent, 4

Organism: Rattus norvegicus
Source: Rat Genome Database disease ontology annotations
Evidence codes: ISO sequence orthology

Hydatidiform mole is a human pregnancy with abnormal or no embryonic development and excessive trophoblastic proliferation. Partial hydatidiform moles have a triploid dispermic genome, with 2 sets of paternal chromosomes and 1 set of maternal chromosomes; complete hydatidiform moles have a diploid androgenetic genome with all chromosomes originating from 1 (monospermic) or 2 (dispermic) sperms, and no maternal chromosomes. Recurrent hydatidiform mole-4 (HYDM4) is caused by homozygous mutation in the C11ORF80 gene on chromosome 11q13. (OMIM)

Genes annotated directly (1):
- Top6bl (TOP6B like initiator of meiotic double strand breaks): ISO from OMIM; ISO from ClinVar PMID:25741868

Identifier: DOID:9007235
Synonyms: HYDM4; TOP6BL-RELATED CONDITION
Parent terms: is a Hydatidiform Mole
